Organism: Caenorhabditis elegans
Source: Gene Ontology annotations
Aspect: biological process
Evidence codes: IBA biological aspect of ancestor

Genes annotated directly (2):
- paml-2 (EGF-like domain-containing protein): involved in, IBA
- cri-3 (Conserved regulator of innate immunity protein 3): involved in, IBA

Further genes annotated to more specific terms (1):
- pnpt-1 (polyribonucleotide nucleotidyltransferase)

GO term: mitochondrial RNA catabolic process
The chemical reactions and pathways resulting in the breakdown of RNA transcribed from the mitochondrial genome and occurring in the mitochondrion.
Identifier: GO:0000957
Parent terms: is a mitochondrial RNA metabolic process; is a RNA catabolic process
Child terms with annotated genes: mitochondrial mRNA catabolic process (1)
